Organism: Bos taurus
Source: Gene Ontology annotations
Aspect: molecular function
Evidence codes: IBA biological aspect of ancestor; IEA electronic annotation; ISS sequence or structural similarity

Genes annotated directly (6):
- IGFBP5: enables, IEA; IBA
- IGFBP3: enables, IBA; IEA
- IGFBP6: enables, IBA
- IGFBP2: enables, IEA; ISS; IBA
- IGFBP1: enables, IBA; IEA
- IGFBP4: enables, IBA

GO term: insulin-like growth factor I binding
Binding to insulin-like growth factor I.
Identifier: GO:0031994
Synonyms: IGF-I binding
Parent terms: is a insulin-like growth factor binding
